decreased body weight (part 1 of 4)
Mus musculus, Mouse Genome Informatics, Mammalian Phenotype annotations of single-gene genotypes

lower than normal average weight

Identifier: MP:0001262
Synonyms: decreased weight; low body weight; reduced body weight; reduced weight
Parent terms: is a abnormal body weight; is a decreased body size; is a decreased total tissue mass
Child terms with annotated genes: weight loss (317); slow postnatal weight gain (201)

Genes whose perturbation gives this phenotype (1697):
- 2300002M23Rik (RIKEN cDNA 2300002M23 gene): 2300002M23Rik<tm1Lex>/2300002M23Rik<tm1Lex>
- Aaas: Aaas<tm1Ahue>/Aaas<tm1Ahue> PMID:16479006
- Aars1: Aars1<sti>/Aars1<tm1Slac> PMID:25422440
- Abca1: Abca1<tm1Jdm>/Abca1<tm1Jdm> PMID:10655069
- Abca2: Abca2<tm1Kdt>/Abca2<tm1Kdt> PMID:17060448; Abca2<tm1Nina>/Abca2<tm1Nina> PMID:17488728
- Abcb11: Abcb11<tm1Wng>/Abcb11<tm1Wng> PMID:11172067
- Abcc10: Abcc10<tm1Eah>/Abcc10<tm1Eah> PMID:21576088
- Abhd11: Abhd11<tm1Esco>/Abhd11<tm1Esco> PMID:32579589
- Abhd16a: Abhd16a<tm1a(EUCOMM)Wtsi>/Abhd16a<tm1a(EUCOMM)Wtsi> PMID:25580854
- Abhd5: Abhd5<tm1a(KOMP)Wtsi>/Abhd5<tm1a(KOMP)Wtsi>
- Abhd6: Abhd6<tm1a(EUCOMM)Hmgu>/Abhd6<tm1a(EUCOMM)Hmgu> PMID:26997277
- Abl1 (Abl proto-oncogene 1, non-receptor tyrosine kinase): Abl1<m1>/Abl1<m1> PMID:2065353
- Abl2: Abl2<tm1Ajk>/Abl2<tm1Ajk> PMID:9883720
- Acacb: Acacb<tm1Sjw>/Acacb<tm1Sjw> PMID:11283375
- Acbd5: Acbd5<tm1a(EUCOMM)Wtsi>/Acbd5<tm1a(EUCOMM)Wtsi> PMID:33244184
- Ace: Ace<tm3Unc>/Ace<+> PMID:15522949
- Acer1: Acer1<tm1a(EUCOMM)Wtsi>/Acer1<tm1a(EUCOMM)Wtsi> PMID:27126290
- Ache: Ache<tm1Loc>/Ache<tm1Loc> PMID:10869390; Ache<tm1.1Pata>/Ache<tm1.1Pata> PMID:18977317; Ache<tm4Pata>/Ache<tm4Pata> PMID:18977317
- Acot13: Acot13<tm1Deco>/Acot13<tm1Deco> PMID:22345407
- Acox1: Acox1<tm1Jkr>/Acox1<tm1Jkr> PMID:8798738
- Acp1: Acp1<Gt(RRK222)Byg>/Acp1<Gt(RRK222)Byg> PMID:26213100
- Acp2: Acp2<nax>/Acp2<nax> PMID:15503243; Acp2<tm1a(EUCOMM)Wtsi>/Acp2<tm1a(EUCOMM)Wtsi>
- Acsl3: Acsl3<Gt(OST148301)Lex>/Acsl3<Gt(OST148301)Lex>
- Acsl4: Acsl4<tm1a(EUCOMM)Wtsi>/Y
- Acta1: Acta1<tm1Jll>/Acta1<tm1Jll> PMID:12138199; Acta1<tm1Hrd>/Acta1<+> PMID:22067542
- Actb: Actb<tm1Npa>/Actb<+> PMID:16028230; Actb<tm3.1(Sirt1)Npa>/Actb<+> PMID:17877786
- Actg1 (actin, gamma, cytoplasmic 1): Actg1<tm1.1Erv>/Actg1<tm1.1Erv> PMID:19497859
- Ada: Ada<tm1Mw>/Ada<tm1Mw> PMID:7731963
- Adam22: Adam22<tm1Sag>/Adam22<tm1Sag> PMID:15876356; Adam22<tm1Sag>/Adam22<tm1Sag> PMID:21068328
- Adamts1: Adamts1<tm1Hku>/Adamts1<tm1Hku> PMID:10811842; Adamts1<tm1Mlia>/Adamts1<tm1Mlia> PMID:16061471
- Adamts10: Adamts10<em1Cbal>/Adamts10<em1Cbal> PMID:30060141; Adamts10<em1Jku>/Adamts10<em1Jku> PMID:34424262
- Adamts17: Adamts17<tm1.2Taks>/Adamts17<tm1.2Taks> PMID:31201465
- Adar: Adar<em3Qwan>/Adar<em3Qwan> PMID:34332594
- Adcy3: Adcy3<tm1Drs>/Adcy3<tm1Drs> PMID:11055432; Adcy3<Jll>/Adcy3<+> PMID:25329148; Adcy3<Jll>/Adcy3<Jll> PMID:25329148
- Adcyap1r1: Adcyap1r1<tm1Bbt>/Adcyap1r1<tm1Bbt> PMID:10792006
- Add1: Add1<tm1Llp>/Add1<tm1Llp> PMID:18723693
- Adgra1: Adgra1<tm1.1Zgwg>/Adgra1<tm1.1Zgwg> PMID:33824276
- Adgrf5: Adgrf5<tm1.2Bstc>/Adgrf5<tm1.2Bstc> PMID:23684610
- Adgrg7: Adgrg7<tm1Wfro>/Adgrg7<tm1Wfro> PMID:24574718
- Adh7 (alcohol dehydrogenase 7 (class IV), mu or sigma polypeptide): Adh7<tm1Gdu>/Adh7<tm1Gdu> PMID:21075145
- Adipoq: Adipoq<tm1Ish>/Adipoq<tm1Ish> PMID:23684624
- Adk: Adk<tm1Bois>/Adk<tm1Bois> PMID:11997462
- Adnp: Adnp<em1Goz>/Adnp<+> PMID:34865853
- Adrb2 (adrenergic receptor, beta 2): Adrb2<tm1Bkk>/Adrb2<tm1Bkk> PMID:10358008
- Aebp1 (AE binding protein 1): Aebp1<tm1Hsro>/Aebp1<tm1Hsro> PMID:17299101
- Afg3l2: Afg3l2<par>/Afg3l2<par> PMID:2917690
- Ager: Ager<tm1.1Hyam>/Ager<tm1.1Hyam> PMID:16873687
- Ago1 (argonaute RISC catalytic subunit 1): Ago1<tm1a(KOMP)Wtsi>/Ago1<tm1a(KOMP)Wtsi>
- Agpat1: Agpat1<tm1Garg>/Agpat1<tm1Garg> PMID:28973305
- Agpat2: Agpat2<tm1Garg>/Agpat2<tm1Garg> PMID:26880786
- Agr2: Agr2<tm1.1Lex>/Agr2<tm1.1Lex> PMID:23209296; Agr2<tm1(KOMP)Vlcg>/Agr2<tm1(KOMP)Vlcg> PMID:25666625
- Agrp: Agrp<tm1Mws>/Agrp<tm1Mws> PMID:16330327; Agrp<tm2(HBEGF)Rpa>/Agrp<+> PMID:16254186; Agrp<tm2(HBEGF)Rpa>/Agrp<tm2(HBEGF)Rpa> PMID:16254186
- Agt: Agt<tm1Afu>/Agt<tm1Afu> PMID:11606482; Agt<tm1Afu>/Agt<tm1Afu> PMID:9507198
- Agtpbp1: Agtpbp1<m3Btlr>/Agtpbp1<m3Btlr> PMID:27831556
- Agtr1a: Agtr1a<tm1Ecl>/Agtr1a<tm1Ecl> PMID:17607364
- Agtr2: Agtr2<tm1a(EUCOMM)Wtsi>/Agtr2<tm1a(EUCOMM)Wtsi>
- Ahi1: Ahi1<tm1Jgg>/Ahi1<tm1Jgg> PMID:20081859
- Ahnak: Ahnak<tm1Ysb>/Ahnak<tm1Ysb> PMID:21094140
- Ahr: Ahr<tm1Bra>/Ahr<tm1Bra> PMID:8692887
- Aifm1: Aifm1<Hq>/Aifm1<Hq> PMID:18791645; Aifm1<Hq>/Y PMID:18791645; Aifm1<Hq>/Aifm1<Hq>; 1 more
- Aire: Aire<tm1Pltn>/Aire<tm1Pltn> PMID:16709926
- Airn: Airn<tm1Dpb>/Airn<tm1Dpb> PMID:11845212
- Akap11: Akap11<tm1.2Jsco>/Akap11<tm1.2Jsco> PMID:27402760
- Akap6: Akap6<tm1Jsco>/Akap6<tm1Jsco> PMID:16337591
- Akap9: Akap9<tm1a(KOMP)Wtsi>/Akap9<+>; Akap9<tm1a(KOMP)Wtsi>/Akap9<tm1a(KOMP)Wtsi>; Akap9<tm1a(KOMP)Wtsi>/Akap9<+> PMID:24652767
- Akt1 (Akt serine/threonine kinase 1): Akt1<tm1Nhy>/Akt1<tm1Nhy> PMID:11544177; Akt1<tm1Mbb>/Akt1<tm1Mbb> PMID:11533044; Akt1<tm1Hem>/Akt1<tm1Hem> PMID:12783884; 2 more
- Akt2: Akt2<tm1Rsg>/Akt2<tm1Rsg> PMID:12843127
- Aktip: Aktip<tm1a(EUCOMM)Hmgu>/Aktip<tm1a(EUCOMM)Hmgu> PMID:29635765
- Aldh2: Aldh2<tm1.1Mak>/Aldh2<+> PMID:26150517; Aldh2<tm1.1Mak>/Aldh2<tm1.1Mak> PMID:26150517
- Aldh5a1: Aldh5a1<tm1Kmg>/Aldh5a1<tm1Kmg> PMID:11544478
- Alk: Alk<tm1.1Rhp>/Alk<tm1.1Rhp> PMID:25955180; Alk<tm2.1Ics>/Alk<tm2.1Ics> PMID:24811761
- Alkal2: Alkal2<tm1Schl>/Alkal2<tm1Schl> PMID:35412887; Alkal2<tm1a(EUCOMM)Hmgu>/Alkal2<tm1a(EUCOMM)Hmgu> PMID:35412887
- Alox8: Alox8<tm1a(KOMP)Wtsi>/Alox8<tm1a(KOMP)Wtsi> PMID:31013822
- alp: alp/alp PMID:22896273
- Amelx: Amelx<em1(IMPC)Ccpcz>/Amelx<em1(IMPC)Ccpcz>
- Ampd2: Ampd2<m4521Dajl>/Ampd2<m4521Dajl> PMID:18974039
- Angptl2: Angptl2<tm1Yo>/Angptl2<tm1Yo> PMID:19723494
- Angptl8: Angptl8<tm1(KOMP)Vlcg>/Angptl8<tm1(KOMP)Vlcg> PMID:24043787
- Ank: Ank<ank>/Ank<ank> PMID:7276519; Ank<tm1.1Ejr>/Ank<tm1.1Ejr> PMID:19257826
- Ank1: Ank1<M1Wlst>/Ank1<M1Wlst> PMID:21193012; Ank1<ity16>/Ank1<ity16> PMID:23390527
- Ank2: Ank2<tm1Bnt>/Ank2<tm1Bnt> PMID:9832558
- Ankfn1 (ankyrin-repeat and fibronectin type III domain containing 1): Ankfn1<nmf9>/Ankfn1<nmf9> PMID:26131556
- Ankfy1: Ankfy1<Gt(RRE069)Byg>/Ankfy1<+> PMID:28588446
- Ankrd11: Ankrd11<Yod>/Ankrd11<+> PMID:17986521
- Ano1: Ano1<tm1Bdh>/Ano1<tm1Bdh> PMID:18585372
- Anp32b: Anp32b<tm1Mak>/Anp32b<tm1Mak> PMID:21636789; Anp32b<tm1Mak>/Anp32b<tm1Mak> PMID:26558540
- anx: anx/anx PMID:6595305; anx/anx
- Anxa2: Anxa2<tm1Kah>/Anxa2<tm1Kah> PMID:14702107
- Anxa6: Anxa6<tm1(NCOM)Cmhd>/Anxa6<tm1(NCOM)Cmhd>
- Ap1g1: Ap1g1<fgt>/Ap1g1<fgt> PMID:27090238
- Ap1m2: Ap1m2<tm1.1Ohno>/Ap1m2<tm1.1Ohno> PMID:23684748
- Ap1s2: Ap1s2<tm1Pschu>/Ap1s2<tm1Pschu> PMID:24928897; Ap1s2<tm1Pschu>/Y PMID:24928897
- Apba2 (amyloid beta precursor protein binding family A member 2): Apba2<tm1Tsuz>/Apba2<tm1Tsuz> PMID:19420255
- Apc: Apc<Min>/Apc<+> PMID:11215675
- Aplnr: Aplnr<tm1Dgen>/Aplnr<tm1Dgen> PMID:19578099
- Aplp1: Aplp1<tm1Umu>/Aplp1<tm1Umu> PMID:11050115
- Apobec2: Apobec2<Gt(OST259634)Lex>/Apobec2<Gt(OST259634)Lex>; Apobec2<tm1Msn>/Apobec2<tm1Msn> PMID:20022958
- Apoe (apolipoprotein E): Apoe<tm1Unc>/Apoe<tm1Unc> PMID:10666072; Apoe<tm4Mae>/Apoe<tm4Mae> PMID:17275002
- Apol6: Apol6<em1Hsul>/Apol6<em1Hsul> PMID:38167864
- App (amyloid beta precursor protein): App<tm1Dbo>/App<tm1Dbo> PMID:7758106; App<tm1Cwe>/App<tm1Cwe> PMID:8001115; App<tm1Cwe>/App<tm1Cwe> PMID:17634375; 2 more
- Aqp1 (aquaporin 1): Aqp1<tm1Ask>/Aqp1<tm1Ask> PMID:9468475
- Aqp11: Aqp11<sjds>/Aqp11<sjds> PMID:18701606; Aqp11<tm1Lex>/Aqp11<tm1Lex> PMID:18701606
- Aqp2: Aqp2<cph>/Aqp2<cph> PMID:16641094; Aqp2<tm1(cre)Blyg>/Aqp2<tm1(cre)Blyg> PMID:17229678
- Aqp5: Aqp5<tm1Amn>/Aqp5<tm1Amn> PMID:11290736
- Ar: Ar<tm4(AR)Dmr>/Y PMID:16981011; Ar<tm1.1Jdz>/Y PMID:16326839
- Araf (Araf proto-oncogene, serine/threonine kinase): Araf<tm1Mmc>/Araf<tm1Mmc> PMID:8805280; Araf<tm1Mmc>/Y PMID:8805280
- Arcn1: Arcn1<nur17>/Arcn1<nur17> PMID:20502676
- Arhgap1: Arhgap1<tm1Yizh>/Arhgap1<tm1Yizh> PMID:17227869
- Arhgap25: Arhgap25<tm1a(KOMP)Wtsi>/Arhgap25<tm1a(KOMP)Wtsi> PMID:27566826
- Arhgef11: Arhgef11<tm1.1Mak>/Arhgef11<tm1.1Mak> PMID:26512886
- Arid1b: Arid1b<em1Hzhu>/Arid1b<+> PMID:28695822; Arid1b<em1Iha>/Arid1b<+> PMID:28867767
- Arid5b: Arid5b<tm1Pjh>/Arid5b<tm1Pjh> PMID:11483573; Arid5b<Gt(ROSA)75Sor>/Arid5b<Gt(ROSA)75Sor> PMID:17143286; Arid5b<tm1Whit>/Arid5b<tm1Whit> PMID:14651970
- Arl16: Arl16<em1(IMPC)Ccpcz>/Arl16<em1(IMPC)Ccpcz>
- Arl4d: Arl4d<tm1a(EUCOMM)Wtsi>/Arl4d<tm1a(EUCOMM)Wtsi>
- Arl6ip5: Arl6ip5<tm1Tnkk>/Arl6ip5<tm1Tnkk> PMID:22210510; Arl6ip5<tm1.2Jwzh>/Arl6ip5<tm1.2Jwzh> PMID:22461904
- Armc5: Armc5<tm1Stra>/Armc5<tm1Stra> PMID:28911199
- Arpc2: Arpc2<tm1a(EUCOMM)Wtsi>/Arpc2<+>
- Arrdc3: Arrdc3<Gt(CSE151)Byg>/Arrdc3<+> PMID:21982743; Arrdc3<Gt(CSE151)Byg>/Arrdc3<Gt(CSE151)Byg> PMID:21982743
- Arsb: Arsb<tm1Cptr>/Arsb<tm1Cptr> PMID:8710849
- Arx: Arx<tm5Kki>/Y PMID:28602636; Arx<tm4Kki>/Y PMID:28602636
- Asap1: Asap1<Gt(RRS873)Byg>/Asap1<Gt(RRS873)Byg> PMID:31246957
- Ash1l (ASH1 like histone lysine methyltransferase): Ash1l<Gt(AL0395)Wtsi>/Ash1l<Gt(AL0395)Wtsi> PMID:26333994
- Asl: Asl<tm1Brle>/Asl<tm1Brle> PMID:22081021
- Asns: Asns<tm1a(EUCOMM)Wtsi>/Asns<tm1a(EUCOMM)Wtsi>
- Aspa: Aspa<nur7>/Aspa<nur7> PMID:26511242; Aspa<tm1Mata>/Aspa<tm1Mata> PMID:10894262; Aspa<tm1a(EUCOMM)Wtsi>/Aspa<tm1a(EUCOMM)Wtsi> PMID:21625469
- Aspm: Aspm<Gt(AA0137)Wtsi>/Aspm<Gt(AA0137)Wtsi> PMID:20823249
- Asxl1: Asxl1<tm1.1Mjxu>/Asxl1<tm1.1Mjxu> PMID:24255920
- Asxl2: Asxl2<Gt(AQ0356)Wtsi>/Asxl2<Gt(AQ0356)Wtsi> PMID:19270745
- Atf2: Atf2<tm1Glm>/Atf2<tm1Glm> PMID:8538792; Atf2<tm1Glm>/Atf2<tm1Glm> PMID:11157857; Atf2<tm1b(EUCOMM)Hmgu>/Atf2<+>
- Atf4 (activating transcription factor 4): Atf4<tm1Tow>/Atf4<tm1Tow> PMID:11806972
- Atf5: Atf5<tm1Mrgr>/Atf5<tm1Mrgr> PMID:23090999
- Atg7: Atg7<tm1.1Tchi>/Atg7<tm1.1Tchi> PMID:15866887
- Atm: Atm<tm1Awb>/Atm<tm1Awb> PMID:8689683; Atm<tm1Bal>/Atm<tm1Bal> PMID:8843194; Atm<tm1Fwa>/Atm<tm1Fwa> PMID:10716718; 3 more
- Atn1: Atn1<tm1Rexu>/Atn1<tm1Rexu> PMID:19681162
- Atp1a3: Atp1a3<Myk>/Atp1a3<+> PMID:19666602; Atp1a3<tm1Ute>/Atp1a3<+> PMID:25523819; Atp1a3<tm1Mika>/Atp1a3<+> PMID:30071271
- Atp2a2: Atp2a2<tm1Fwuy>/Atp2a2<tm1Fwuy> PMID:11679415
- Atp2b1: Atp2b1<Tg(Thy1-CHMP2B*)1Rene>/Atp2b1<Tg(Thy1-CHMP2B*)1Rene> PMID:27329763
- Atp2b2: Atp2b2<jog>/Atp2b2<jog> PMID:16880690; Atp2b2<tm1Ges>/Atp2b2<tm1Ges> PMID:9668038; Atp2b2<Obv>/Atp2b2<Obv> PMID:18974863; 2 more
- Atp5f1a: Atp5f1a<tm1a(EUCOMM)Wtsi>/Atp5f1a<+>
- Atp5if1: Atp5if1<tm1a(EUCOMM)Wtsi>/Atp5if1<tm1a(EUCOMM)Wtsi>
- Atp6ap2: Atp6ap2<em1Nira>/Y PMID:33890822
- Atp6v0a1: Atp6v0a1<em2Hisa>/Atp6v0a1<em2Hisa> PMID:33833240
- Atp6v0a4: Atp6v0a4<tm1.1Fekf>/Atp6v0a4<tm1.1Fekf> PMID:22872862
- Atp7b: Atp7b<tx>/Atp7b<tx> PMID:6863890
- Atp8a2: Atp8a2<wl>/Atp8a2<wl> PMID:1382814
- Atpaf2: Atpaf2<tm1a(KOMP)Wtsi>/Atpaf2<+>
- Atr: Atr<tm1Ofc>/Atr<tm1Ofc> PMID:19620979
- Atrx: Atrx<tm1Enl>/Atrx<tm1Enl> PMID:20865721
- Atxn1: Atxn1<tm1Hzo>/Atxn1<+> PMID:22053053
- Atxn2: Atxn2<tm2.1Aub>/Atxn2<tm2.1Aub> PMID:22956915
- Auts2: Auts2<tm1Mhos>/Auts2<+> PMID:26717414
- Avpr2: Avpr2<tm1Jwe>/Y PMID:11104789
- B3galt2 (UDP-Gal:betaGlcNAc beta 1,3-galactosyltransferase, polypeptide 2): B3galt2<tm1Dgen>/B3galt2<tm1Dgen>
- B4galt1: B4galt1<tm1Yiw>/B4galt1<tm1Yiw> PMID:9155011
- Bace1 (beta-site APP cleaving enzyme 1): Bace1<tm1Psa>/Bace1<tm1Psa> PMID:15987683
- Bag3: Bag3<tm1b(EUCOMM)Hmgu>/Bag3<tm1b(EUCOMM)Hmgu> PMID:28737513
- Bambi: Bambi<tm1.1Jian>/Bambi<tm1.1Jian> PMID:17661381
- Barx2: Barx2<tm1Rsd>/Barx2<tm1Rsd> PMID:22076929
- Basp1: Basp1<tm1Crni>/Basp1<tm1Crni> PMID:10871284
- Bax: Bax<tm1Sjk>/Bax<tm1Sjk> PMID:16270031
- Baz1b: Baz1b<tm2a(KOMP)Wtsi>/Baz1b<+>
- Bbs10: Bbs10<tm1.2Vmar>/Bbs10<tm1.2Vmar> PMID:26273430
- Bbs4: Bbs4<tm1Vcs>/Bbs4<tm1Vcs> PMID:15173597; Bbs4<Gt1Nk>/Bbs4<Gt1Nk> PMID:16794820
- Bbs7: Bbs7<tm1Vcs>/Bbs7<tm1Vcs> PMID:23572516
- Bbx: Bbx<tm1a(EUCOMM)Wtsi>/Bbx<tm1a(EUCOMM)Wtsi>
- Bcat2: Bcat2<m1Ytc>/Bcat2<m1Ytc> PMID:14755340; Bcat2<tm1.2Clyn>/Bcat2<tm1.2Clyn> PMID:17767905
- Bckdk: Bckdk<Gt(VICT48)710Lex>/Bckdk<Gt(VICT48)710Lex> PMID:16875466
- Bcl2: Bcl2<tm1Dlo>/Bcl2<tm1Dlo> PMID:8170972; Bcl2<tm1Dlo>/Bcl2<tm1Dlo> PMID:19651893
- Bcl6: Bcl6<tm1Htno>/Bcl6<tm1Htno> PMID:10533607
- Bcs1l (BCS1 homolog, ubiquinol-cytochrome c reductase complex chaperone): Bcs1l<tm1.1Levp>/Bcs1l<tm1.1Levp> PMID:21274865
- bd: bd/bd PMID:893991
- Bdnf: Bdnf<tm1Tbn>/Bdnf<tm1Tbn> PMID:7568031; Bdnf<tm2(Ntf5)Jae>/Bdnf<tm2(Ntf5)Jae> PMID:10725924
- Bgn: Bgn<tm1Mfy>/Y PMID:9731537; Bgn<tm1Mfy>/Bgn<tm1Mfy> PMID:19932218
- Bhlhe22: Bhlhe22<tm1Gan>/Bhlhe22<tm1Gan> PMID:17092954; Bhlhe22<tm1Gan>/Bhlhe22<tm1Gan> PMID:18957218
- Bicd2: Bicd2<tm1.1Hgrd>/Bicd2<tm1.1Hgrd> PMID:24614806
- Bicra (BRD4 interacting chromatin remodeling complex associated protein): Bicra<em1Hzhg>/Bicra<+> PMID:36745292; Bicra<em2Hzhg>/Bicra<+> PMID:36745292
- Bmal1: Bmal1<tm1Bra>/Bmal1<tm1Bra> PMID:15739187; Bmal1<tm1.2Shbi>/Bmal1<tm1.2Shbi> PMID:21966465
- Bmp2: Bmp2<tm1Brd>/Bmp2<tm1Mis> PMID:18769073
- Bmp4: Bmp4<tm1Blh>/Bmp4<+> PMID:21471216
- Bmp5: Bmp5<se>/Bmp5<se> PMID:24539717
- Bmp6: Bmp6<tm1Lex>/Bmp6<tm1Lex>; Bmp6<em1(IMPC)Ccpcz>/Bmp6<em1(IMPC)Ccpcz>
- Bmp7: Bmp7<tm1Kry>/Bmp7<tm1Kry> PMID:7590255
- Bmyc: Bmyc<tm1Mpo>/Bmyc<tm1Mpo> PMID:22869780
- Bnip3l: Bnip3l<tm1.1Gwd>/Bnip3l<tm1.1Gwd> PMID:17420462
- Braf: Braf<tm1(ARAF)Urr>/Braf<tm1(ARAF)Urr> PMID:16980614; Braf<tm1Bbd>/Braf<+> PMID:21383153
- Brca1: Brca1<tm5.1Cxd>/Brca1<tm5.1Cxd> PMID:19996295; Brca1<tm3.1Rjbr>/Brca1<tm3.1Rjbr> PMID:22034435; Brca1<tm1Bhk>/Brca1<+> PMID:22777348
- Brca2: Brca2<tm1Kamc>/Brca2<tm1Kamc> PMID:16859999; Brca2<tm1Cbl>/Brca2<tm1Cbl> PMID:9398843; Brca2<tm2.1Sks>/Brca2<tm1Brd> PMID:35365640
- Brinp1 (bone morphogenic protein/retinoic acid inducible neural specific 1): Brinp1<tm1Imts>/Brinp1<tm1Imts> PMID:24528488; Brinp1<tm1.1Pib>/Brinp1<tm1.1Pib> PMID:27042284; Brinp1<tm1.1Pib>/Brinp1<+> PMID:27042284
- Brinp3: Brinp3<em1(IMPC)Ccpcz>/Brinp3<em1(IMPC)Ccpcz>
- Brpf1: Brpf1<tm1a(EUCOMM)Wtsi>/Brpf1<+>
- Bscl2: Bscl2<tm1.1Lchan>/Bscl2<tm1.1Lchan> PMID:22269949; Bscl2<tm1Geno>/Bscl2<tm1Geno> PMID:23680914
- Bsg (basigin): Bsg<tm1Tmu>/Bsg<tm1Tmu> PMID:9501026
- Bsx: Bsx<tm1Aoh>/Bsx<tm1Aoh> PMID:17485440; Bsx<tm2Aoh>/Bsx<tm2Aoh> PMID:17485440
- Btbd3: Btbd3<tm1b(EUCOMM)Hmgu>/Btbd3<tm1b(EUCOMM)Hmgu>
- Btk: Btk<tm1a(EUCOMM)Hmgu>/Y
- Bub1b: Bub1b<tm2.1Jvd>/Bub1b<+> PMID:23300461
- C1galt1: C1galt1<ptl1>/C1galt1<ptl1> PMID:17062753
- C1qtnf2 (C1q and tumor necrosis factor related protein 2): C1qtnf2<tm1Lex>/C1qtnf2<tm1Lex> PMID:31439668
- C2cd4c: C2cd4c<tm1(KOMP)Mbp>/C2cd4c<tm1(KOMP)Mbp> PMID:27349930
- C3: C3<tm1Hrc>/C3<tm1Hrc> PMID:10698180; C3<tm1Hrc>/C3<tm1Hrc> PMID:14615480
- C9orf72 (C9orf72, member of C9orf72-SMCR8 complex): C9orf72<tm1Lagi>/C9orf72<tm1Lagi> PMID:27112497
- Cacna1a: Cacna1a<tg>/Cacna1a<tg> PMID:572084; Cacna1a<tg-rol>/Cacna1a<tg-rol> PMID:1486501
- Cacna1d: Cacna1d<tm1Hssh>/Cacna1d<tm1Hssh> PMID:11581302; Cacna1d<tm1Jst>/Cacna1d<tm1Jst> PMID:12890513
- Cacna2d2: Cacna2d2<ent>/Cacna2d2<ent> PMID:14660671; Cacna2d2<tm1Svi>/Cacna2d2<tm1Svi> PMID:15331424; Cacna2d2<du>/Cacna2d2<du> PMID:17320843; 1 more
- Cacng2: Cacng2<stg>/Cacng2<stg> PMID:18753375; Cacng2<tm1.1Mwa>/Cacng2<tm1.1Mwa> PMID:20529126
- Cadm1: Cadm1<Gt(Ayu21-W34)Imeg>/Cadm1<Gt(Ayu21-W34)Imeg> PMID:22084409
- Cadps2: Cadps2<tm1Tfr>/Cadps2<tm1Tfr> PMID:17380209
- Camk2a: Camk2a<tm1Sva>/Camk2a<+> PMID:18803808
- Camk4: Camk4<tm1Arm>/Camk4<tm1Arm> PMID:10932193; Camk4<tm1Tsmi>/Camk4<tm1Tsmi> PMID:20209163
- Camkmt: Camkmt<tm1Rpav>/Camkmt<tm1Rpav> PMID:26247364
- Camsap3: Camsap3<tm1.1Ltm>/Camsap3<tm1.1Ltm> PMID:26715742
- can: can/can PMID:5548212
- Cap2: Cap2<tm1a(EUCOMM)Wtsi>/Cap2<+>; Cap2<tm1a(EUCOMM)Wtsi>/Cap2<tm1a(EUCOMM)Wtsi>; Cap2<tm1a(EUCOMM)Wtsi>/Cap2<tm1a(EUCOMM)Wtsi> PMID:26616005; 1 more
- Capn15: Capn15<tm2d(EUCOMM)Hmgu>/Capn15<tm2d(EUCOMM)Hmgu> PMID:32885237
- Capn3 (calpain 3): Capn3<Gt(OST141731)Lex>/Capn3<Gt(OST141731)Lex> PMID:15138196
- Capn7: Capn7<tm1Dgen>/Capn7<tm1Dgen>
- Caskin1: Caskin1<tm1.1Tayk>/Caskin1<tm1.1Tayk> PMID:30359304
- Casq1: Casq1<Gt(OST82566)Lex>/Casq1<Gt(OST82566)Lex> PMID:17627988
- Casr: Casr<tm1Ces>/Casr<tm1Ces> PMID:11517179
- Cav1: Cav1<tm1Mls>/Cav1<tm1Mls> PMID:11739396; Cav1<tm1Mls>/Cav1<tm1Mls> PMID:12660144; Cav1<tm1Mls>/Cav1<tm1Mls> PMID:18178722
- Cavin3 (caveolae associated 3): Cavin3<tm1Pemi>/Cavin3<tm1Pemi> PMID:24069528
- Cbarp: Cbarp<tm1.1Yamo>/Cbarp<tm1.1Yamo> PMID:26136667
- Cbl (Cbl proto-oncogene): Cbl<tm1Ddlb>/Cbl<tm2Wlan> PMID:17130487
- Cblif: Cblif<tm1a(KOMP)Wtsi>/Cblif<tm1a(KOMP)Wtsi> PMID:27329747
- Cbs: Cbs<tm1Unc>/Cbs<tm1Unc> PMID:15386278
- Cbx6: Cbx6<tm1a(EUCOMM)Wtsi>/Cbx6<tm1a(EUCOMM)Wtsi>
- Cc2d1a: Cc2d1a<tm1Bisu>/Cc2d1a<tm1Bisu> PMID:22375002
- Cc2d1b: Cc2d1b<tm1a(KOMP)Wtsi>/Cc2d1b<+>
- Cc2d2a: Cc2d2a<tm1a(EUCOMM)Wtsi>/Cc2d2a<+>
- Ccdc198: Ccdc198<em1(IMPC)Ccpcz>/Ccdc198<em1(IMPC)Ccpcz> PMID:37248239
- Ccdc39: Ccdc39<prh>/Ccdc39<prh> PMID:29317443; Ccdc39<prh>/Ccdc39<tm1a(KOMP)Wtsi> PMID:29317443
- Ccdc57: Ccdc57<tm1a(EUCOMM)Wtsi>/Ccdc57<+>
- Ccdc88a: Ccdc88a<tm1Mat>/Ccdc88a<tm1Mat> PMID:18264090
- Cckbr: Cckbr<tm1Tom>/Cckbr<tm1Tom> PMID:15325774
- Ccl2: Ccl2<tm1Rol>/Ccl2<tm1Rol> PMID:17473219
- Ccnb2: Ccnb2<tm1Thnt>/Ccnb2<tm1Thnt> PMID:9539739
- Ccnd1: Ccnd1<tm2(Ccnd2)Pisc>/Ccnd1<tm2(Ccnd2)Pisc> PMID:15657434
- Ccny: Ccny<tm1.1Smoc>/Ccny<tm1.1Smoc> PMID:26161966
- Ccr10: Ccr10/Cntnap1<tm1Bhat>/Ccr10/Cntnap1<tm1Bhat> PMID:11395000
- Cd36: Cd36<tm1Mfe>/Cd36<tm1Mfe> PMID:12923231
- Cd59a (CD59a antigen): Cd59a<tm1Bpm>/Cd59a<tm1Bpm> PMID:11435315
- Cdc42ep1 (CDC42 effector protein 1): Cdc42ep1<tm1Yxz>/Cdc42ep1<tm1Yxz> PMID:24451259
- Cdh23: Cdh23<m2Btlr>/Cdh23<m2Btlr>
- Cdk2: Cdk2<tm1.1Jro>/Cdk2<tm1.1Jro> PMID:22331465
- Cdk4: Cdk4<tm1Bbd>/Cdk4<tm1Bbd> PMID:10319860; Cdk4<tm1Kiyo>/Cdk4<tm1Kiyo> PMID:16730350
- Cdk5rap2: Cdk5rap2<tm1a(EUCOMM)Wtsi>/Cdk5rap2<tm1a(EUCOMM)Wtsi>
- Cdk6: Cdk6<tm1Bbd>/Cdk6<tm1Bbd> PMID:15315761
- Cdkal1: Cdkal1<Gt(6062)Tgen>/Cdkal1<Gt(6062)Tgen> PMID:23173044
- Cdkn1a: Cdkn1a<tm1Tyj>/Cdkn1a<tm1Tyj> PMID:15154924
- Cdkn1c: Cdkn1c<tm1Kat>/Cdkn1c<tm1Kat> PMID:10731669
- Cds2: Cds2<tm1a(KOMP)Wtsi>/Cds2<+>
- Cdx2 (caudal type homeobox 2): Cdx2<tm1Fbe>/Cdx2<+> PMID:9052785
- Cebpa: Cebpa<tm1Gjd>/Cebpa<tm1Gjd> PMID:7652557; Cebpa<m4443Dajl>/Cebpa<m4443Dajl> PMID:18974039
- Cebpb: Cebpb<tm1Vpo>/Cebpb<tm1Vpo> PMID:15762841
- Cenpb: Cenpb<tm1Khac>/Cenpb<tm1Khac> PMID:10645947; Cenpb<tm2Khac>/Cenpb<tm2Khac> PMID:9548711
- Cep55: Cep55<tm1a(EUCOMM)Hmgu>/Cep55<tm1a(EUCOMM)Hmgu> PMID:32269212
- Cep63: Cep63<Gt(EUCE0251h11)Hmgu>/Cep63<Gt(EUCE0251h11)Hmgu> PMID:26158450
- Cerk: Cerk<tm1Fbor>/Cerk<tm1Fbor> PMID:18292572
- Cers1: Cers1<to>/Cers1<to> PMID:15248193
- Cers3: Cers3<tm1.1Rsnd>/Cers3<tm1.1Rsnd> PMID:22038835
- Cetn2 (centrin 2): Cetn2<tm1.1Wbae>/Y PMID:24790208
- Cfap276 (cilia and flagella associated protein 276): Cfap276<em1Fuxi>/Cfap276<em1Fuxi> PMID:31199454; Cfap276<em1Fuxi>/Cfap276<+> PMID:31199454
- Cfap36: Cfap36<tm1a(EUCOMM)Wtsi>/Cfap36<tm1a(EUCOMM)Wtsi>
- Cfap53: Cfap53<em1Cya>/Cfap53<em1Cya> PMID:34124066
- Cfap65: Cfap65<em1Yqt>/Cfap65<em1Yqt> PMID:34231842
- Cfl2: Cfl2<tm1.1Itl>/Cfl2<tm1.1Itl> PMID:22343409
- Cftr (CF transmembrane conductance regulator): Cftr<tm1Cam>/Cftr<tm1Cam> PMID:7685652; Cftr<tm1Unc>/Cftr<tm1Unc> PMID:18325992; Cftr<tm1Kth>/Cftr<tm1Kth> PMID:7560099; 3 more
- Cga: Cga<tm1Sac>/Cga<tm1Sac> PMID:7544315
- Chaserr: Chaserr<em1Wei>/Chaserr<+> PMID:31704914; Chaserr<em2Wei>/Chaserr<+> PMID:31704914
- Chchd10: Chchd10<em3Dpn>/Chchd10<em3Dpn> PMID:35700042
- Chd1l: Chd1l<Gt(E305F08)Wrst>/Chd1l<Gt(E305F08)Wrst> PMID:33333017
- Chd2: Chd2<Gt(RRBO46)Byg>/Chd2<+> PMID:16810678; Chd2<em1Wei>/Chd2<em1Wei> PMID:31704914
- Chd7: Chd7<Whi>/Chd7<+> PMID:19809474; Chd7<Whi>/Chd7<+> PMID:16207732; Chd7<Gt(S20-7E1)Sor>/Chd7<+> PMID:17334657; 6 more
- Chia1: Chia1<tm1a(KOMP)Wtsi>/Chia1<tm1a(KOMP)Wtsi>
- Chn1: Chn1<mfy>/Chn1<mfy> PMID:17719550
- Chrm2: Chrm2<tm1Jwe>/Chrm2<tm1Jwe> PMID:9990086
- Chrm3: Chrm3<tm1Mmt>/Chrm3<tm1Mmt> PMID:10944224; Chrm3<tm1Jwe>/Chrm3<tm1Jwe> PMID:11242080; Chrm3<tm1Jwe>/Chrm3<tm1Jwe> PMID:11959688
- Chrm4: Chrm4<tm1Jwe>/Chrm4<tm1Jwe> PMID:10468635
- Chrna3: Chrna3<tm1Bay>/Chrna3<tm1Bay> PMID:10318955
- Chrna9: Chrna9<tm2a(EUCOMM)Wtsi>/Chrna9<tm2a(EUCOMM)Wtsi>
- Chrne: Chrne<tm1Vwi>/Chrne<tm1Vwi> PMID:8917583; Chrne<m1Btlr>/Chrne<m1Btlr>
- Chst14 (carbohydrate sulfotransferase 14): Chst14<tm1.1Msch>/Chst14<tm1.1Msch> PMID:23360803
- Chtf18: Chtf18<tm1.1KhK>/Chtf18<tm1.1KhK> PMID:23133398
- Cideb: Cideb<tm1Pli>/Cideb<tm1Pli> PMID:17646209
- Cimap1b: Cimap1b<em1(IMPC)Ccpcz>/Cimap1b<em1(IMPC)Ccpcz>
- cir: cir/cir PMID:11924819
- Cisd2: Cisd2<tm1Tfts>/Cisd2<tm1Tfts> PMID:19451219; Cisd2<Gt(XS0445)Wtsi>/Cisd2<Gt(XS0445)Wtsi> PMID:22343142; Cisd2<tm1a(EUCOMM)Wtsi>/Cisd2<tm1a(EUCOMM)Wtsi>
- Cit: Cit<tm1Fdc>/Cit<tm1Fdc> PMID:11086988
- Cks1b: Cks1b<tm1Sir>/Cks1b<tm1Sir> PMID:11463388; Cks1b<tm1Sir>/Cks1b<+> PMID:11463388
- cl: cl/cl
- Clcf1: Clcf1<tm1Zou>/Clcf1<tm1Zou> PMID:19098279
- Clcn1: Clcn1<adr-mto>/Clcn1<adr-mto> PMID:7097320
- Clcn3: Clcn3<tm1Suc>/Clcn3<tm1Suc> PMID:12059962; Clcn3<tm1Lamb>/Clcn3<tm1Lamb> PMID:12470859; Clcn3<tm1Tjj>/Clcn3<tm1Tjj> PMID:11182090
- Clcn7: Clcn7<tm4.1Tjj>/Clcn7<tm4.1Tjj> PMID:20430974; Clcn7<tm2.1Mjec>/Clcn7<tm2.1Mjec> PMID:27746321
- Cldn7: Cldn7<tm1Yche>/Cldn7<tm1Yche> PMID:19759267
- Clec16a: Clec16a<curt>/Clec16a<curt>
- Clic4: Clic4<tm1Jce>/Clic4<tm1Jce> PMID:19197003; Clic4<tm1.1Aidi>/Clic4<tm1.1Aidi> PMID:21469130
- Clip2: Clip2<tm1.1Gal>/Clip2<tm1.1Gal> PMID:12195424; Clip2<tm1.1Gal>/Clip2<+> PMID:12195424
- Clk1: Clk1<tm1a(EUCOMM)Wtsi>/Clk1<tm1a(EUCOMM)Wtsi>
- Cln3: Cln3<em1Dprc>/Cln3<em1Dprc> PMID:32601357
- Clp1: Clp1<em1Slac>/Clp1<em1Slac> PMID:34548404; Clp1<em1Slac>/Clp1<em2Slac> PMID:34548404
- Clps: Clps<tm1Lowe>/Clps<tm1Lowe> PMID:11751900
- Cltrn: Cltrn<tm1Thu>/Y PMID:19246514
- Cluh (clustered mitochondria homolog): Cluh<tm1.2Eir>/Cluh<tm1.2Eir> PMID:28188211
- Cm: Cm/+ PMID:8612329
- Cngb1: Cngb1<tm1.1Biel>/Cngb1<tm1.1Biel> PMID:15634774
- Cnih1 (cornichon family AMPA receptor auxiliary protein 1): Cnih1<Gt(OST237199)Lex>/Cnih1<Gt(OST237199)Lex> PMID:20562862
- Cnot3: Cnot3<tm1.1Tya>/Cnot3<+> PMID:21897366
- Cnr1: Cnr1<tm1Ojm>/Cnr1<tm1Ojm> PMID:14770190
- Cntn1: Cntn1<m1J>/Cntn1<m1J> PMID:22242131
- Cntnap1 (contactin associated protein-like 1): Ccr10/Cntnap1<tm1Bhat>/Ccr10/Cntnap1<tm1Bhat> PMID:11395000; Cntnap1<tm1Bhat>/Cntnap1<tm1Bhat> PMID:16551741; Cntnap1<M1Btlr>/Cntnap1<M1Btlr>; 3 more
- Cog2 (component of oligomeric golgi complex 2): Cog2<tm1a(KOMP)Wtsi>/Cog2<+>
- Col10a1: Col10a1<tm1Bhr>/Col10a1<tm1Bhr> PMID:10811836; Col10a1<tm2.1Rpbh>/Col10a1<+> PMID:30010889; Col10a1<tm2.1Rpbh>/Col10a1<tm2.1Rpbh> PMID:30010889
- Col12a1: Col12a1<tm1Debi>/Col12a1<tm1Debi> PMID:21670218
- Col13a1: Col13a1<tm4.1Pih>/Col13a1<tm4.1Pih> PMID:28369367
- Col1a1: Col1a1<tm1Jae>/Col1a1<tm1Jae> PMID:12657595; Col1a1<Aga2>/Col1a1<+> PMID:18248096; Col1a1<m1Btlr>/Col1a1<m1Btlr> PMID:28916811; 4 more
- Col1a2: Col1a2<tm1.1Mcbr>/Col1a2<+>; Col1a2<tm1.1Mcbr>/Col1a2<+> PMID:19594296
- Col2a1: Col2a1<sedc>/Col2a1<sedc> PMID:12968670; Col2a1<Lpk>/Col2a1<+> PMID:22028304
- Col4a1: Col4a1<tm1.1Ics>/Col4a1<tm1.1Ics> PMID:26260163
- Col4a3 (collagen, type IV, alpha 3): Col4a3<tm1Jhm>/Col4a3<tm1Jhm> PMID:8947561
- Col4a4: Col4a4<m1Btlr>/Col4a4<m1Btlr>; Col4a4<m1H>/Col4a4<m1H> PMID:31892712
- Col4a5: Col4a5<em1Keha>/Y PMID:30582011
- Col5a2: Col5a2<tm1Rmz>/Col5a2<tm1Rmz> PMID:7704020
- Col5a3: Col5a3<tm1Dgr>/Col5a3<tm1Dgr> PMID:21293061
- Col6a1: Col6a1<tm1Sngi>/Col6a1<tm1Sngi> PMID:28043812
- Col6a2: Col6a2<m1Btlr>/Col6a2<m1Btlr>
- Col6a3: Col6a3<tm1Chu>/Col6a3<tm1Chu> PMID:23564457
- Colgalt1: Colgalt1<tm1.1Gpt>/Colgalt1<+> PMID:31759980
- Comp: Comp<tm1Mbri>/Comp<tm1Mbri> PMID:17588960; Comp<tm2.1Mbri>/Comp<tm2.1Mbri> PMID:22006726
- Cop1 (COP1, E3 ubiquitin ligase): Cop1<Gt(XR0653)1.1Wtsi>/Cop1<Gt(XR0653)1.1Wtsi> PMID:21403399
- Cops5: Cops5<tm1Jka>/Cops5<+> PMID:15299027
- Coq9: Coq9<tm1.1Lcl>/Coq9<tm1.1Lcl> PMID:23255162
- Cpap: Cpap<tm1a(EUCOMM)Wtsi>/Cpap<tm1a(EUCOMM)Wtsi> PMID:23166506; Cpap<tm1a(EUCOMM)Wtsi>/Cpap<tm1a(EUCOMM)Wtsi>
- Cpeb4: Cpeb4<tm1a(EUCOMM)Wtsi>/Cpeb4<tm1a(EUCOMM)Wtsi> PMID:27381259
- Cpm: Cpm<em1(IMPC)Ccpcz>/Cpm<em1(IMPC)Ccpcz>
- Cpt1c: Cpt1c<tm1Mdln>/Cpt1c<tm1Mdln> PMID:16651524
- Crbn: Crbn<tm1Csp>/Crbn<tm1Csp> PMID:23349485
- Crebbp: Crebbp<Gt(U-San)112Imeg>/Crebbp<+> PMID:11818964; Crebbp<tm1Dli>/Crebbp<+> PMID:22198154
- Crebrf: Crebrf<Gt(YHD319)Byg>/Crebrf<Gt(YHD319)Byg> PMID:23071095
- Creld2: Creld2<tm1.1Emass>/Creld2<tm1.1Emass> PMID:34549824
- Crkl: Crkl<tm1Imo>/Crkl<tm1Imo> PMID:11242111; Crkl<tm1Hkp>/Crkl<tm1Hkp> PMID:12082638
- Crlf3 (cytokine receptor-like factor 3): Crlf3<tm1a(KOMP)Wtsi>/Crlf3<tm1a(KOMP)Wtsi>
- crsp: crsp/crsp PMID:11353515
- Csf1: Csf1<op>/Csf1<op> PMID:11756160; Csf1<op>/Csf1<op> PMID:9137093; Csf1<tm1.2Sabw>/Csf1<tm1.2Sabw> PMID:21958845
- Csf1r: Csf1r<tm1Ers>/Csf1r<tm1Ers> PMID:11756160
- Csgalnact1: Csgalnact1<tm1.1Migar>/Csgalnact1<tm1.1Migar> PMID:20812917
- Csmd3: Csmd3<em1Yawa>/Csmd3<em1Yawa> PMID:35245678
- Csnk1d (casein kinase 1, delta): Csnk1d<Gt(TEA020)Byg>/Csnk1d<Gt(TEA020)Byg> PMID:15800623
- Csrp3: Csrp3<tm1.1Rkn>/Csrp3<tm1.1Rkn> PMID:20044516
- Cst6: Cst6<ichq>/Cst6<+> PMID:15044380
- Ctnna2: Ctnna2<cdf>/Ctnna2<cdf> PMID:9060409
- Ctsd: Ctsd<tm1Cptr>/Ctsd<tm1Cptr> PMID:11567042; Ctsd<m1J>/Ctsd<m1J>
- Ctsk: Ctsk<tm1Ypl>/Ctsk<tm1Ypl> PMID:17210673
- Cul3: Cul3<tm1.1Arte>/Cul3<+> PMID:26286618; Cul3<em1Limi>/Cul3<+> PMID:33727673
- Cul4b: Cul4b<tm1.1Yxg>/Cul4b<+> PMID:22606329
- Cul7: Cul7<tm1a(EUCOMM)Wtsi>/Cul7<+>
- Cul9: Cul9<tm1.2Yxi>/Cul9<tm1.2Yxi> PMID:21487039
- Cxcl1: gro/gro PMID:12955145
- Cxcl14: Cxcl14<tm1Bmsr>/Cxcl14<tm1Bmsr> PMID:17130243; Cxcl14<tm1Tha>/Cxcl14<tm1Tha> PMID:17724031
- Cybb: Cybb<tm1Din>/Y PMID:11349005; Cybb<tm1Din>/Cybb<tm1Din> PMID:11349005; Cybb<tm1Din>/Y PMID:18326795; 1 more
- Cybc1: Cybc1<tm1a(KOMP)Wtsi>/Cybc1<tm1a(KOMP)Wtsi>
- Cyp11b2: Cyp11b2<tm1Hsk>/Cyp11b2<tm1Hsk> PMID:15731365
- Cyp27b1: Cyp27b1<tm1Dgo>/Cyp27b1<tm1Dgo> PMID:11416220
- Cyp2c70: Cyp2c70<em1Sjka>/Cyp2c70<em1Sjka> PMID:35934110
- Dact3: Dact3<tm1.1Yegc>/Dact3<tm1.1Yegc> PMID:23580654
- Dag1: Dag1<tm1.1Sabl>/Dag1<tm1.1Sabl> PMID:38616731
- Dagla: Dagla<tm1Pado>/Dagla<tm1Pado> PMID:20147530
- Dbf (doublefoot): Dbf/Dbf<+> PMID:9062079
- Dbi: Dbi<tm1Smdp>/Dbi<tm1Smdp> PMID:21106527
- Dbn1: Dbn1<tm1a(KOMP)Wtsi>/Dbn1<tm1a(KOMP)Wtsi>
- Dbnl: Dbnl<tm1Jwnd>/Dbnl<tm1Jwnd> PMID:16601697; Dbnl<tm1Jwnd>/Dbnl<+> PMID:16601697; Dbnl<Gt(betageo)11Byg>/Dbnl<Gt(betageo)11Byg> PMID:16055701
- Dcaf5: Dcaf5<em1(IMPC)Ccpcz>/Dcaf5<em1(IMPC)Ccpcz>
- Dclre1c: Dclre1c<m3Btlr>/Dclre1c<m3Btlr>
- Ddr2: Ddr2<tm1Kln>/Ddr2<tm1Kln> PMID:11375938; Ddr2<tm1.1(cre/Esr1*)Rcow>/Ddr2<tm1.1(cre/Esr1*)Rcow> PMID:24993042
- Ddx10: Ddx10<m1J>/Ddx10<m1J> PMID:26234751
- Ddx52: Ddx52<tm1a(EUCOMM)Wtsi>/Ddx52<+>
- Dedd: Dedd<tm1Tmiy>/Dedd<tm1Tmiy> PMID:17283331
- Degs1: Degs1<Gt(OST368559)Lex>/Degs1<Gt(OST368559)Lex> PMID:17339025
- Del(7Ube3a-Snrpn)1Alb: Del(7Ube3a-Snrpn)1Alb/+ PMID:10400982
- Derl2: Derl2<tm1.2Hpl>/Derl2<tm1.2Hpl> PMID:21220515
- Dgat1: Dgat1<tm1Far>/Dgat1<tm1Far> PMID:16595853
- Dguok: Dguok<tm1.1Anka>/Dguok<tm1.1Anka> PMID:31127938
- Dh: Dh/Dh<+>
- Dhcr24: Dhcr24<tm1Lex>/Dhcr24<tm1Lex> PMID:14684813
- Dio2: Dio2<tm1Vag>/Dio2<tm1Vag> PMID:11731615
- Dip2a: Dip2a<tm2a(KOMP)Wtsi>/Dip2a<tm2a(KOMP)Wtsi> PMID:33184751
- Disc1: Disc1<tm1(DISC1/DISC1FP1,DISC1FP1/DISC1,DISC1)Xzho>/Disc1<del> PMID:24908665
- Dkc1: Dkc1<tm1.1Pjma>/Y PMID:21241452
- Dkf: Dkf/Dkf<+>
- Dkk2: Dkk2<tm1Lmgd>/Dkk2<tm1Lmgd> PMID:16672341
- Dlg4 (discs large MAGUK scaffold protein 4): Dlg4<tm1.1Tdoi>/Dlg4<tm1.1Tdoi> PMID:23268962
- Dlk1: Dlk1<tm1.2Jvs>/Dlk1<tm1.2Jvs> PMID:23059197; Dlk1<tm1.2Jvs>/Dlk1<+> PMID:23059197
- Dll1: Dll1<m1Mhda>/Dll1<m1Mhda> PMID:19562077; Dll1<m1Mhda>/Dll1<+> PMID:19562077; Dll1<tm1Gos>/Dll1<+> PMID:19562077
- dm: dm/dm
- Dmbx1: Dmbx1<tm1Sse>/Dmbx1<tm1Sse> PMID:17873059
- Dmd: Dmd<mdx>/Y PMID:21893021; Dmd<mdx-5Cv>/Y PMID:21893021; Dmd<mdx>/Dmd<mdx> PMID:20304955
- Dnaja1: Dnaja1<tm1Kate>/Dnaja1<tm1Kate> PMID:15660130
- Dnajc10: Dnajc10<tm1Lex>/Dnajc10<tm1Lex>
- Dnajc19: Dnajc19<tm1a(EUCOMM)Hmgu>/Dnajc19<tm1a(EUCOMM)Hmgu>
- Dnajc3: Dnajc3<tm8663Wcl>/Dnajc3<tm8663Wcl> PMID:15793246; Dnajc3<m1Btlr>/Dnajc3<m1Btlr>
- Dnajc30: Dnajc30<tm1(KOMP)Vlcg>/Dnajc30<tm1(KOMP)Vlcg> PMID:30318146
- Dnajc6 (DnaJ heat shock protein family (Hsp40) member C6): Dnajc6<tm1Legr>/Dnajc6<tm1Legr> PMID:20160091; Dnajc6<tm1Legr>/Dnajc6<+> PMID:20160091
- Dnm2: Dnm2<tm4.1Ics>/Dnm2<+> PMID:32809972
- Dock7: Dock7<m>/Dock7<m> PMID:9688956
- Dok1: Dok1<tm1Yyam>/Dok1<tm1Yyam> PMID:18204460
- Dok7: Dok7<tm2Yyam>/Dok7<tm2Yyam> PMID:25237101
- Dpp3: Dpp3<tm1d(EUCOMM)Hmgu>/Dpp3<tm1d(EUCOMM)Hmgu> PMID:31295380
- Dpp4: Dpp4<tm1Nwa>/Dpp4<tm1Nwa> PMID:10823914
- Dpp9: Dpp9<tm1.1Npa>/Dpp9<tm1.1Npa> PMID:28887018
- Drd1: Drd1<tm1Jcd>/Drd1<tm1Jcd> PMID:7809078; Drd1<tm1Stl>/Drd1<tm1Stl> PMID:7954836
- Drd2: Drd2<tm1Ebo>/Drd2<tm1Ebo> PMID:7566118; Drd2<tm1Schm>/Drd2<tm1Schm> PMID:10391470; Drd2<tm1Schm>/Drd2<tm1Schm> PMID:16525059; 2 more
- Drg2: Drg2<tm1a(EUCOMM)Wtsi>/Drg2<tm1a(EUCOMM)Wtsi>; Drg2<tm1Jgwp>/Drg2<tm1Jgwp> PMID:31861806
- Drgx (dorsal root ganglia homeobox): Drgx<tm1And>/Drgx<tm1And> PMID:11498051
- Dsc1 (desmocollin 1): Dsc1<tm1Dga>/Dsc1<tm1Dga> PMID:11714727
- Dse: Dse<tm1Mmac>/Dse<tm1Mmac> PMID:19687302
- Dsg3: Dsg3<tm1Stan>/Dsg3<tm1Stan> PMID:9166409
- Dsg4: Dsg4<lah-J>/Dsg4<lah-J> PMID:10839719
- Dsht: Dsht/Dsht<+>
- Dst: Dst<dt-J>/Dst<dt-J> PMID:16087202; Dst<m1Btlr>/Dst<m1Btlr>
- Duox2: Duox2<thyd>/Duox2<thyd> PMID:17440044
- dup: dup/dup
- Dusp1: Dusp1<tm1Brv>/Dusp1<tm1Brv> PMID:16814733; Dusp1<tm1(KOMP)Wtsi>/Dusp1<tm1(KOMP)Wtsi>
- Dusp26: Dusp26<tm1a(KOMP)Wtsi>/Dusp26<tm1a(KOMP)Wtsi>
- Dusp6: Dusp6<tm1Sms>/Dusp6<tm1Sms> PMID:17164422
- Dym: Dym<Gt(GTR1.3)1Rul>/Dym<Gt(GTR1.3)1Rul> PMID:18852472
- Dyrk1a: Dyrk1a<tm1Mla>/Dyrk1a<+> PMID:12192061; Dyrk1a<em1Kzy>/Dyrk1a<+> PMID:29223763
- E2f1: E2f1<tm1Meg>/E2f1<tm1Meg> PMID:8653790; E2f1<tm1Njd>/E2f1<tm1Njd> PMID:15124020
- E2f4: E2f4<tm1Lees>/E2f4<tm1Lees> PMID:10983976
- E330023G01Rik: E330023G01Rik<Tn(pb-Act-RFP)1.1Zhu>/E330023G01Rik<Tn(pb-Act-RFP)1.1Zhu> PMID:24565867
- Ebf2: Ebf2<tm1Ggc>/Ebf2<tm1Ggc> PMID:12466206; Ebf2<tm1.1Ggc>/Ebf2<tm1.1Ggc> PMID:16326388
